PMC8481886-Table 2.xlsx-A Subsets-Common MSC UdRPC HSC MSC
Homo sapiens, Enrichr library Rummagene transcription factors

Study: PMC8481886
Set type: gene sets mined from supplementary tables of open-access papers
Resource: https://rummagene.com/

Genes (82):
- TROAP (trophinin associated protein)
- NR1H3 (nuclear receptor subfamily 1 group H member 3)
- PTCD2 (pentatricopeptide repeat domain 2)
- CENPF (centromere protein F)
- HMMR (hyaluronan mediated motility receptor)
- EFCAB7 (EF-hand calcium binding domain 7)
- CENPH (centromere protein H)
- KIF2C (kinesin family member 2C)
- KIF23 (kinesin family member 23)
- CFAP418 (cilia and flagella associated protein 418)
- ABHD6 (abhydrolase domain containing 6, acylglycerol lipase)
- CPS1 (carbamoyl-phosphate synthase 1)
- RABGEF1 (RAB guanine nucleotide exchange factor 1)
- LRRCC1 (leucine rich repeat and coiled-coil centrosomal protein 1)
- NFIA (nuclear factor I A)
- DEPDC1 (DEP domain containing 1)
- GPX3 (glutathione peroxidase 3)
- PLCXD1 (phosphatidylinositol specific phospholipase C X domain containing 1)
- MCM5 (minichromosome maintenance complex component 5)
- SKP2 (S-phase kinase associated protein 2)
- FOXM1 (forkhead box M1)
- SHCBP1 (SHC binding and spindle associated 1)
- GALM (galactose mutarotase)
- TOP2A (DNA topoisomerase II alpha)
- FAM24B (family with sequence similarity 24 member B)
- ABI3BP (ABI family member 3 binding protein)
- FAHD2A (fumarylacetoacetate hydrolase domain containing 2A)
- CENPA (centromere protein A)
- MTCP1 (mature T cell proliferation 1)
- SKA1 (spindle and kinetochore associated complex subunit 1)
- KIF20B (kinesin family member 20B)
- ZMYM5 (zinc finger MYM-type containing 5)
- ATAD2 (ATPase family AAA domain containing 2)
- FAM24A (family with sequence similarity 24 member A)
- NCAPG (non-SMC condensin I complex subunit G)
- A4GALT (alpha 1,4-galactosyltransferase (P1PK blood group))
- EFS (embryonal Fyn-associated substrate)
- CFI (complement factor I)
- PPP1R14A (protein phosphatase 1 regulatory inhibitor subunit 14A)
- BARD1 (BRCA1 associated RING domain 1)
- POLE2 (DNA polymerase epsilon 2, accessory subunit)
- HSPBAP1 (HSPB1 associated protein 1)
- RPL27A (ribosomal protein L27a)
- ODF2L (outer dense fiber of sperm tails 2 like)
- EMP1 (epithelial membrane protein 1)
- FAHD2B (fumarylacetoacetate hydrolase domain containing 2B)
- TTK (TTK protein kinase)
- ASPM (assembly factor for spindle microtubules)
- PRIM1 (DNA primase subunit 1)
- TGFBR3 (transforming growth factor beta receptor 3)
- PEAR1 (platelet endothelial aggregation receptor 1)
- CCDC125 (coiled-coil domain containing 125)
- OLFML3 (olfactomedin like 3)
- NUSAP1 (nucleolar and spindle associated protein 1)
- GINS2 (GINS complex subunit 2)
- ASF1B (anti-silencing function 1B histone chaperone)
- NUDT10 (nudix hydrolase 10)
- KLHL22 (kelch like family member 22)
- DLGAP5 (DLG associated protein 5)
- USP35 (ubiquitin specific peptidase 35)
- NDC80 (NDC80 kinetochore complex component)
- KIF7 (kinesin family member 7)
- ANG (angiogenin)
- CDC20 (cell division cycle 20)
- CEP55 (centrosomal protein 55)
- CYB5R2 (cytochrome b5 reductase 2)
- DNAAF10 (dynein axonemal assembly factor 10)
- SLC27A3 (solute carrier family 27 member 3)
- SPC24 (SPC24 component of NDC80 kinetochore complex)
- PMS2 (PMS1 homolog 2, mismatch repair system component)
- ZNF280C (zinc finger protein 280C)
- LRTOMT (leucine rich transmembrane and O-methyltransferase domain containing)
- TOMT (transmembrane O-methyltransferase)
- KIF20A (kinesin family member 20A)
- GABPB2 (GA binding protein transcription factor subunit beta 2)
- SLC38A5 (solute carrier family 38 member 5)
- PBK (PDZ binding kinase)
- F2R (coagulation factor II thrombin receptor)
- CCNA2 (cyclin A2)
- NUDT11 (nudix hydrolase 11)
- RPL3 (ribosomal protein L3)
- CCNF (cyclin F)
